# amino sugar biosynthetic process (GO:0046349)

Organism: Caenorhabditis elegans
Source: WormEnrichr library GO Biological Process GeneRIF Predicted zscore
Set type: genes predicted for the term from their co-expression with genes already linked to it

Genes (200):
ace-2, acy-3, alh-3, alp-1, anmt-3, apa-2, atgp-1, azin-1, B0198.3, bam-2, best-14, bli-3, blmp-1, bre-1, C01B10.11, C14A4.12, C14H10.3, C34C12.6, C34F6.10, C35C5.10, C45G7.13, camt-1, cdh-1, cest-26, copb-1,
cor-1, cpna-1, daf-8, dapk-1, deb-1, dep-1, dlk-1, dnbp-1, dre-1, eat-17, eat-6, eef-1A.2, egl-10, egl-15, egl-19, egl-44, egl-8, emb-9, ephx-1, eps-8, exc-5, exc-7, F07A11.4, F07H5.5, F10G8.8,
F13D11.4, F13D2.1, F14B8.5, F20G2.3, F22B7.1, F25F8.1, F26E4.3, F28C1.3, F32B5.6, F32B5.7, F42C5.9, F54D1.6, F55H12.3, fdgt-1, fln-2, fut-8, gei-1, gid-2, glt-4, gly-6, gon-2, gpd-2, gpd-3, grh-1, H11E01.3,
hda-4, hif-1, hir-1, hlb-1, hum-6, ifb-1, ikb-1, inx-12, inx-13, inx-15, inx-16, ipgm-1, itx-1, jac-1, jun-1, K02A6.3, K02F3.2, K02G10.5, K10D3.4, kcc-2, kin-1, kin-2, kin-29, klp-4, let-805,
lev-10, lim-8, lim-9, lin-14, lin-18, maph-1.1, mbl-1, mca-3, mdl-1, mig-39, mig-6, mlk-1, mlt-3, mrp-1, ncr-1, ncs-2, nep-2, nhl-1, nhr-119, nhr-126, nhr-41, nhx-4, nhx-8, nhx-9, nkb-1,
oac-46, pamn-1, pan-1, par-1, pck-1, pde-4, pde-6, pes-7, pgm-2, plc-1, plx-2, pmp-2, pod-2, prmn-1, ptp-1, ptp-3, ptr-21, qdpr-1, rbc-1, rga-9, rig-3, rig-6, rml-4, rpm-1, rsf-1,
rskn-2, set-18, shn-1, slo-1, sma-9, smp-2, soc-2, spl-3, subs-4, syg-1, T01E8.1, T04B8.5, T19D12.6, T22E5.6, T28D6.4, tax-6, tbc-14, tbc-7, tep-1, tln-1, tmem-24, toe-4, tpa-1, tub-2, unc-116,
unc-14, unc-16, unc-33, unc-36, unc-44, unc-52, unc-53, unc-73, unc-82, unc-83, vab-10, vab-19, W01C8.5, wdr-62, Y41D4A.4, Y43F8C.3, Y55B1BL.1, Y57G11C.31, Y64G10A.7, Y65B4BL.1, Y9C2UA.1, ZC247.2, zfh-2, ZK470.2, zoo-1
